Compound: L-carnitine
Species: Homo sapiens
Database: DSigDB
Evidence: text mining of abstracts

Genes named with it (90):
- ACACA (acetyl-CoA carboxylase alpha): PMID 21183032, 23680429, 24223615, 24471772, 24751362, 24146112
- ACKR5 (atypical chemokine receptor 5): PMID 23510242, 24329505, 21735168, 22898571, 22923017, 24239319
- ACSL1 (acyl-CoA synthetase long chain family member 1): PMID 22876324, 22876324, 23831100, 22798392, 24505284, 24146112
- ALB (albumin): PMID 23145181, 22845646, 23012866, 22089773, 22271865, 21532335
- APRT (adenine phosphoribosyltransferase): PMID 21252653, 20057486, 22623960, 21169901, 21576456, 21935427
- ATP1B1 (ATPase Na+/K+ transporting subunit beta 1): PMID 20608353, 24164218, 22408439, 23475222, 24383876, 24383876
- ATP8A2 (ATPase phospholipid transporting 8A2): PMID 22561016, 22365693, 21265107, 24148561, 23261307, 22917873
- AURKB (aurora kinase B): PMID 22045628, 21183032, 22194285, 22002411, 21145820, 23561698
- BBOX1 (gamma-butyrobetaine hydroxylase 1): PMID 23462174, 22730246, 23127966, 23127966, 22417075, 22803346
- BBS9 (Bardet-Biedl syndrome 9): PMID 21366497, 21438006, 23658353, 22574901, 21205027, 20543534
- BCL2 (BCL2 apoptosis regulator): PMID 24986327, 24565947, 23213347, 21756550, 20093144, 24349266
- CASP3 (caspase 3): PMID 21525749, 23489246, 25001658, 23970467, 22608917, 21364667
- CBL (Cbl proto-oncogene): PMID 23150726, 23525500, 22534643, 22479450, 23171045, 23130577
- CPT1A (carnitine palmitoyltransferase 1A): PMID 22984394, 22984394, 23818692, 23143007, 24898781, 20543534
- CPT1B (carnitine palmitoyltransferase 1B): PMID 23512741, 22266133, 23349733, 21358852, 20686180, 23914904
- CPT1C (carnitine palmitoyltransferase 1C): PMID 23512741, 21592121, 23098614, 21199367, 21733226
- CYCS (cytochrome c, somatic): PMID 20199579, 22778252, 21791201, 21903968, 20347174, 19552975
- CYP2C8 (cytochrome P450 family 2 subfamily C member 8): PMID 21302300, 23142471, 24523763, 21833537, 21833537, 23614566
- CYP7A1 (cytochrome P450 family 7 subfamily A member 1): PMID 23031517, 20070910, 23964316, 23606408, 23287313
- CYREN (cell cycle regulator of NHEJ): PMID 20197121, 23177061, 21709643, 22867714, 21873889, 21575345
- DDR2 (discoidin domain receptor tyrosine kinase 2): PMID 24317060, 24856557, 22578613, 22496344, 20197690, 21084676
- DECR1 (2,4-dienoyl-CoA reductase 1): PMID 20890095, 21770897, 23501490, 19447019, 22094600, 23295156
- DGAT1 (diacylglycerol O-acyltransferase 1): PMID 21720011, 21701566, 22266990, 22266990, 24146112
- DHDDS (dehydrodolichyl diphosphate synthase subunit): PMID 24264360, 23055315, 23642637, 24622893, 24069361, 21463259
- DHFR (dihydrofolate reductase): PMID 22489196, 23364526, 24140469, 20599696, 24513924, 22701716
- DLD (dihydrolipoamide dehydrogenase): PMID 23175983, 22417075, 22999781, 23219887, 20026072
- ESR1 (estrogen receptor 1): PMID 24823859, 21705395, 23399309, 22212555, 23175777
- ETFB (electron transfer flavoprotein subunit beta): PMID 21046290, 19592060, 22841441, 19783111, 22041377, 20370797
- FABP7 (fatty acid binding protein 7): PMID 23545469, 21465256, 21041527, 24702805, 20627112, 23539345
- FADS1 (fatty acid desaturase 1): PMID 23036730, 23929455, 24375945, 21265823, 24223615, 22701466
- G6PC1 (glucose-6-phosphatase catalytic subunit 1): PMID 23375968, 23831100, 22240810, 23189224, 23410526
- GCDH (glutaryl-CoA dehydrogenase): PMID 21709643, 21431622, 23395213, 20923787, 20836999, 20836999
- GCG (glucagon): PMID 24015698, 20963457, 20963457, 21145820, 21145820, 20811039
- GINS1 (GINS complex subunit 1): PMID 20470772, 24646153, 21918718, 22900152, 21371432, 21980407
- GLUD1 (glutamate dehydrogenase 1): PMID 20890095, 24262488, 20211032, 23959724, 23274094
- GP6 (glycoprotein VI platelet): PMID 24894022, 20103701, 20103701, 23193112, 23193112, 21463259
- GPX1 (glutathione peroxidase 1): PMID 22907308, 24343721, 20216464, 21701126, 21360060, 21191647
- HADHA (hydroxyacyl-CoA dehydrogenase trifunctional multienzyme complex subunit alpha): PMID 21377632, 22018667, 23097573, 20923481, 20923481
- HBB (hemoglobin subunit beta): PMID 22935844, 19662438, 20168247, 23984841, 24847334, 21765185
- HERC2 (HECT and RLD domain containing E3 ubiquitin protein ligase 2): PMID 21134414, 24403548, 23177992, 20381822, 22700961, 20110694
- HK1 (hexokinase 1): PMID 21167265, 21348301, 21620826, 21154198, 21092713, 24456735
- HPD (4-hydroxyphenylpyruvate dioxygenase): PMID 23013377, 21263444, 21846334, 22803346, 25019065, 22843325
- HSD11B1 (hydroxysteroid 11-beta dehydrogenase 1): PMID 21286405, 23560471, 22720143, 24427755, 22457831, 23981691
- IGFBP1 (insulin like growth factor binding protein 1): PMID 20390577, 20390577, 22371726, 22371726, 23497226, 22436156
- IL6 (interleukin 6): PMID 20812958, 20812958, 21371432, 21811534, 21532335, 21532335
- INS (insulin): PMID 20467011, 21753065, 23818692, 22136984, 22040461, 24384069
- INSR (insulin receptor): PMID 21134414, 22438091, 20938991, 24970731, 23253599, 20110694
- ISYNA1 (inositol-3-phosphate synthase 1): PMID 20438503, 22012571, 25001658, 23628882, 21364667, 23213347
- LDHA (lactate dehydrogenase A): PMID 23473237, 19930769, 21710373, 20299794, 24192517, 24164218
- LEP (leptin): PMID 20658442, 21366633, 21593415, 21508288, 24292948, 24973338
- LINC01194 (long independently transcribed non-coding RNA 1194): PMID 22018667, 21986673, 22289635, 22947172, 21920060, 21733326
- LIPE (lipase E, hormone sensitive type): PMID 21820160, 21626599, 21134414, 24221354, 23929455, 24039231
- LPL (lipoprotein lipase): PMID 22735180, 22735180, 24697080, 23992224, 23378601, 23200476
- MMACHC (metabolism of cobalamin associated C): PMID 23591356, 20830523, 20632110, 23546813, 20924684
- NDUFA5 (NADH:ubiquinone oxidoreductase subunit A5): PMID 24848875, 22688384, 22930490, 20795369, 20795369, 22380686
- NUCB2 (nucleobindin 2): PMID 22136984, 20716862, 20963457, 20728417, 21733326
- OCTN3 (organic cation transporter 3): PMID 20112288, 20143157, 21187065, 23771822, 19941851, 22843325
- PC (pyruvate carboxylase): PMID 23375968, 23831100, 21240476, 23200476, 24333689
- PHETA1 (PH domain containing endocytic trafficking adaptor 1): PMID 24697080, 20157782, 23460280, 23729607, 23958592, 23958592
- PI3 (peptidase inhibitor 3): PMID 22684763, 23783025, 21366497, 23866102, 23008072, 23850990
- PLXNA3 (plexin A3): PMID 23163856, 19473790, 22153012, 20609141, 23329756, 20940690
- PNPLA2 (patatin like domain 2, triacylglycerol lipase): PMID 23992224, 21958877, 23354121, 20370797, 22266990
- PNPLA3 (patatin like domain 3, 1-acylglycerol-3-phosphate O-acyltransferase): PMID 20658442, 24190042, 21732532, 22030618, 21618160, 20423740
- PPARA (peroxisome proliferator activated receptor alpha): PMID 20393989, 20558736, 21167265, 22435679, 20500791, 20500791
- PPARG (peroxisome proliferator activated receptor gamma): PMID 20558736, 21486805, 21378393, 20357081, 19915805, 21735168
- PPARGC1A (PPARG coactivator 1 alpha): PMID 23525500, 21310443, 24523404, 23873539, 21701566, 23410526
- PRDX2 (peroxiredoxin 2): PMID 20454456, 23175650, 21366542, 21810044, 23226327, 24301943
- PTK2B (protein tyrosine kinase 2 beta): PMID 23497226, 21914371, 23014486, 21935427, 24477540, 20518698
- RHO (rhodopsin): PMID 20830526, 22916855, 25001658, 19684012, 21364667
- ROS1 (ROS proto-oncogene 1, receptor tyrosine kinase): PMID 21520076, 23962855, 21439360, 21787768, 24274312
- SCD (stearoyl-CoA desaturase): PMID 22018667, 23929455, 22493094, 22094600, 24450936, 22796714
- SIRT1 (sirtuin 1): PMID 21378393, 23220584, 22700961, 21791624, 23274094, 24349266
- SLC17A5 (solute carrier family 17 member 5): PMID 20571306, 24565947, 21179323, 24176233, 22937760
- SLC22A1 (solute carrier family 22 member 1): PMID 21359964, 23050869, 20858838, 22426135, 21641380, 22521344
- SLC22A12 (solute carrier family 22 member 12): PMID 21348301, 21620826, 21154198, 21092713, 24456735
- SLC22A2 (solute carrier family 22 member 2): PMID 21753065, 21820160, 25012467, 24836867, 24716857, 24210485
- SLC22A4 (solute carrier family 22 member 4): PMID 23557285, 21045919, 21187065, 22325173, 20601551, 24587332
- SLC22A5 (solute carrier family 22 member 5): PMID 20303936, 20219053, 22339151, 21753065, 22701146, 20112288
- SLC25A20 (solute carrier family 25 member 20): PMID 21549104, 24349247, 23486728, 24131539, 24131539, 23322164
- SLC2A4 (solute carrier family 2 member 4): PMID 24039231, 21208789, 23139350, 24319696, 23253599, 23010431
- SLC7A1 (solute carrier family 7 member 1): PMID 23965850, 22328148, 24333219, 22473634, 20216464, 21701126
- SREBF1 (sterol regulatory element binding transcription factor 1): PMID 20687953, 20687953, 22649478, 23122166, 21382166, 22673833
- STK11 (serine/threonine kinase 11): PMID 23690240, 21294903, 21294903, 22771832, 20227862
- TFAM (transcription factor A, mitochondrial): PMID 23364526, 20621580, 23274094, 23274094, 24338341
- TNF (tumor necrosis factor): PMID 21532335, 21479675, 21986673, 23068102, 20068559, 20068559
- TPM3 (tropomyosin 3): PMID 22843728, 24140469, 21720011, 24513924, 20357081, 23200476
- TRAPPC9 (trafficking protein particle complex subunit 9): PMID 22935844, 24847334, 21765185, 20427868, 22720143, 23091158
- UBL4A (ubiquitin like 4A): PMID 19685218, 21529274, 22754199, 23229194, 24471088, 20070910
- WDTC1 (WD and tetratricopeptide repeats 1): PMID 22365693, 21268102, 19737869, 20443048, 21404227, 20964437
- ZNF273 (zinc finger protein 273): PMID 23690240, 23594856, 22438091, 23606408, 24157375, 23650230
